# regulation of embryonic development

Organism: Canis lupus familiaris
Source: Gene Ontology annotations
Aspect: biological process
Evidence codes: IEA electronic annotation

Any process that modulates the frequency, rate or extent of embryonic development.

Genes annotated directly: involved in, IEA (25):
- NIPBL (NIPBL cohesin loading factor)
- TRIP12 (thyroid hormone receptor interactor 12)
- INO80C (INO80 complex subunit C)
- TADA2A (transcriptional adaptor 2A)
- NFRKB (nuclear factor related to kappaB binding protein)
- YY1 (YY1 transcription factor)
- TFPT (TCF3 fusion partner)
- ACTR8 (actin related protein 8)
- LAMA3 (laminin subunit alpha 3)
- INO80D (INO80 complex subunit D)
- MBIP (MAP3K12 binding inhibitory protein 1)
- RUVBL2 (RuvB like AAA ATPase 2)
- RACGAP1 (Rac GTPase activating protein 1)
- INO80 (INO80 complex ATPase subunit)
- SGF29 (SAGA complex associated factor 29)
- YEATS2 (YEATS domain containing 2)
- LAMA4 (laminin subunit alpha 4)
- KAT14 (lysine acetyltransferase 14)
- RUVBL1 (RuvB like AAA ATPase 1)
- NOCT (nocturnin)
- SOX17 (SRY-box transcription factor 17)
- BAG6 (BAG cochaperone 6)
- DHX36 (DEAH-box helicase 36)
- LAMA2 (laminin subunit alpha 2)
- LAMA1 (laminin subunit alpha 1)

Further genes annotated to more specific terms (10):
RBM19 LHX1 WNT1 OSR1 SFRP2 WNT3A CRB2 MSX1 B4GALT5 NR2C2

Identifier: GO:0045995
Parent terms: is a regulation of multicellular organismal development
Regulates: regulates embryo development
Child terms with annotated genes: inhibition of neuroepithelial cell differentiation (1); regulation of gastrulation (3); positive regulation of embryonic development (7); negative regulation of embryonic development (1)
